# Long Tibia MP:0004357

Organism: Mus musculus
Source: Enrichr library MGI Mammalian Phenotype Level 4 2024
Set type: genes associated with a phenotype
Resource: http://www.informatics.jax.org/

Genes (43):
- Adamtsl3 (ADAMTS-like 3)
- Ascc3 (activating signal cointegrator 1 complex subunit 3)
- Atp8b1 (ATPase, class I, type 8B, member 1)
- Baiap2l1 (BAI1-associated protein 2-like 1)
- Bmp5 (bone morphogenetic protein 5)
- Cox6b1 (cytochrome c oxidase, subunit 6B1)
- Cst6 (cystatin E/M)
- Drg2 (developmentally regulated GTP binding protein 2)
- Enpp1 (ectonucleotide pyrophosphatase/phosphodiesterase 1)
- Fgf21 (fibroblast growth factor 21)
- Fgfr3 (fibroblast growth factor receptor 3)
- Gp6 (glycoprotein 6 platelet)
- Hhipl1 (hedgehog interacting protein-like 1)
- Hyls1 (HYLS1, centriolar and ciliogenesis associated)
- Ifitm1 (interferon induced transmembrane protein 1)
- Islr (immunoglobulin superfamily containing leucine-rich repeat)
- Klk5 (kallikrein related-peptidase 5)
- Limk2 (LIM domain kinase 2)
- Lingo2 (leucine rich repeat and Ig domain containing 2)
- Lta (lymphotoxin A)
- Mical2 (microtubule associated monooxygenase, calponin and LIM domain containing 2)
- Micu1 (mitochondrial calcium uptake 1)
- Mpzl2 (myelin protein zero-like 2)
- Nalf1 (NALCN channel auxiliary factor 1)
- Pank3 (pantothenate kinase 3)
- Pde3b (phosphodiesterase 3B, cGMP-inhibited)
- Pth1r (parathyroid hormone 1 receptor)
- Ptpre (protein tyrosine phosphatase receptor type E)
- Rccd1 (RCC1 domain containing 1)
- Scarf2 (scavenger receptor class F, member 2)
- Rft1 (RFT1 homolog)
- Slc7a2 (solute carrier family 7 (cationic amino acid transporter, y+ system), member 2)
- Socs2 (suppressor of cytokine signaling 2)
- Spn (sialophorin)
- St6gal2 (beta galactoside alpha 2,6 sialyltransferase 2)
- Synm (synemin, intermediate filament protein)
- Taf2 (TATA-box binding protein associated factor 2)
- Tmem237 (transmembrane protein 237)
- Tnf (tumor necrosis factor)
- Tnni1 (troponin I, skeletal, slow 1)
- Trim5 (tripartite motif-containing 5)
- Wdr4 (WD repeat domain 4)
- Zhx3 (zinc fingers and homeoboxes 3)
